Organism: Mus musculus
Source: miEAA, GO Annotations indirect mature

microRNAs (10):
mmu-miR-340-5p mmu-miR-27a-3p mmu-miR-344d-3p mmu-miR-335-3p mmu-miR-344e-3p mmu-miR-27b-3p mmu-miR-410-3p mmu-miR-204-5p mmu-miR-653-5p mmu-miR-673-5p

microRNA set: closure of optic fissure (GO:0061386)
